Organism: Gallus gallus
Source: miEAA, miRBase Seed family mature

microRNAs (1):
gga-miR-1663-3p

microRNA set: GGCAUCC
